acinar cell carcinoma
Rattus norvegicus, Alliance of Genome Resources disease annotations

A carcinoma that has material basis in abnormally proliferating cells, derives from spindle cells and/or derives from giant cells.

Identifier: DOID:3025
Synonyms: acinar carcinoma; acinar carcinomas; acinar cell adenocarcinoma; Acinar Cell Adenocarcinomas; Acinar Cell Carcinomas; Acinic Cell Adenocarcinoma
Parent terms: is a adenocarcinoma; is a malignant cystadenoma
Child terms with annotated genes: pancreatic acinar cell adenocarcinoma (2)
Evidence codes: IEA electronic annotation

Associated genes (1):
- Apc (APC regulator of WNT signaling pathway): implicated via orthology, IEA based on APC (Hsa)

Further genes annotated to more specific terms (2):
- Src (SRC proto-oncogene, non-receptor tyrosine kinase)
- Braf (B-Raf proto-oncogene, serine/threonine kinase)
